# combined oxidative phosphorylation deficiency 23

Organism: Mus musculus
Source: Alliance of Genome Resources disease annotations
Evidence codes: IEA electronic annotation

A combined oxidative phosphorylation deficiency characterized by early childhood onset of hypertrophic cardiomyopathy and/or neurologic symptoms, including hypotonia and delayed psychomotor development that has material basis in homozygous or compound heterozygous mutation in the GTPBP3 gene on chromosome 19p13.11.

Associated genes (1):
- Gtpbp3 (GTP binding protein 3): implicated via orthology, IEA based on GTPBP3 (Hsa)

Identifier: DOID:0111500
Synonyms: COMBINED OXIDATIVE PHOSPHORYLATION DEFECT TYPE 23; COXPD23; GTPBP3-related condition; GTPBP3-RELATED DISORDERS
Parent terms: is a autosomal recessive disease; is a combined oxidative phosphorylation deficiency
